Set: GOBP_ENTERIC_NERVOUS_SYSTEM_DEVELOPMENT
Species: Mus musculus
Database: MSigDB 2026.2.Mm, GO biological process
Description: enteric nervous system development
Exact source: GO:0048484

Members (16):
Ascl1, Ednra, Ednrb, Fn1, Gdnf, Gfap, Hlx, Kif26a, Ntf3, Phactr4, Phox2b, Ret, Slc6a4, Sox10, Sox8, Tlx2
